# NALM6-haematopoietic and lymphoid tissue

Organism: Homo sapiens
Source: Enrichr library Achilles fitness
Set type: genes whose shRNA knockdown changes the fitness of a cancer cell line more than in other lines
Resource: http://www.broadinstitute.org/achilles

Fitness increased (112):
BAZ1B E4F1 RAB22A HRK HSPD1 TBL3 NDUFB2 MYF6 EIF2B5 GTPBP3 PDE9A DARS1 OXSM FRK SYT3 SOX6 CHST12 NDUFB9 POLE IL1R1 MORC3 PSMA3 NPHP4 RNASEH2A PSMC1
PSMB5 TBC1D9B MYCBP2 KRR1 ZNF41 ABLIM3 MNT PSMD8 PI4KAP2 CACNG2 H4C13 MAD2L1 IRF6 GATAD2A ABCC5 FZD8 SYT9 UBXN6 SIX6 UTP4 NUP54 UBE3B SPDEF SGO1 EIF2S2
RNF168 MED14 ANXA8 EBNA1BP2 PHF11 STKLD1 SSB ANXA8L1 SNRPB ZRANB2 NUP93 IFT27 PARP12 ATP1A1 NAA15 SET EIF3F CASP8AP2 CX3CL1 ZNF791 COPA PHPT1 CD47 TAF8 FAU
MBD2 PCBP1 ARCN1 PSMB3 PAFAH1B1 NEK1 TCOF1 GEMIN2 EEF1A1 EIF3I PSMB6 MED20 COX8A PSMC4 H3C11 PSMD13 ITGB4 PI4KA KAT8 NCBP2 E2F3 KIF1C OC90 SNRPF ABCC13
KRT19 DAG1 RUVBL1 HAUS1 SDS SLC12A5 LSM3 NUP205 PSMA4 ITGA4 CKAP5 SRSF3

Fitness decreased (132):
AFF1, ARPC1B, AZIN1, BCR, BHLHE22, BTK, CASP14, CBFB, CCKBR, CCL25, CDK19, CHI3L1, CHRNA4, CIB4, CLTA, CPA6, CRNN, CXCL16, CXCL2, CYP4F22, DGCR2, DIAPH2, DSG1, DSG4, EBF1,
ECH1, EDAR, EFEMP1, EIF2AK2, EXO1, F2RL1, FGF13, FKBP9, FKBP9P1, GATM, GPR174, H1-9P, HCFC2, HK3, HNF4G, HSDL2, HYAL1, IKZF2, IMPG2, INSM2, IRF4, ITGA9, ITGB3BP, KCNJ15, KRT4,
LAMP1, LRCH4, LSAMP, MAP3K8, MAPRE2, MBOAT7, MDM4, METTL14, MFHAS1, MMP13, MRGPRF, MS4A6E, MTHFD1, MVD, MYL7, NCLN, NR4A3, NR5A1, NSMCE1, NSRP1, OGFR, OPN1LW, OR1N2, OR2G3, PARP16,
PCSK4, PDCL, PDE4DIP, PDE6B, PHF6, PIK3R5, PLAG1, PLPP1, PLPP4, PPP1R3F, PRDX6, PSKH2, PSME1, PTGR1, RAB15, RAB33A, RAB5B, RASGRP3, RDH5, RNASE4, RNASE6, RWDD2A, RYR2, SEC22C, SERPINA6,
SGPL1, SLC16A14, SLC29A3, SMAD2, SPATS2L, SPINK1, SRPRB, ST8SIA2, STRN4, SULT1C4, TCF3, TFAP4, TOM1, TRAIP, TRIM17, TRIM23, TRIM48, TRIM49D2, TRIM53AP, TRIM60, TWNK, UBE3A, ULBP1, VTA1, WDR90,
WFDC10B, WFDC11, XBP1, ZFP64, ZNF584, ZNF672, ZNRF2
